TSSK1B (Homo sapiens): relations recorded in curated interaction databases

TSSK1B interacts with AIP (IntAct/BioGRID) [PMID 32707033]; AK2 (IntAct/BioGRID) [PMID 32707033]; ATP5MF (IntAct/BioGRID) [PMID 32707033]; ATP5PD (IntAct/BioGRID) [PMID 32707033]; BAG5 (IntAct/BioGRID) [PMID 32707033]; BORA (BioGRID) [PMID 26186194]; CACYBP (IntAct/BioGRID) [PMID 32707033]; CEP131 (IntAct/BioGRID) [PMID 26186194, 28514442, 33961781]; CHEK2 (HPRD) [PMID 12556502]; CRYBG3 (IntAct/BioGRID) [PMID 26186194, 28514442, 33961781]; CTNNB1 (IntAct/BioGRID) [PMID 32707033]; DCTN2 (IntAct/BioGRID) [PMID 32707033]; EFS (IntAct/BioGRID) [PMID 25416956, 32296183]; FAM229B (IntAct/BioGRID) [PMID 32296183, 32707033]; FKBP4 (IntAct/BioGRID) [PMID 32707033]; FKBP5 (IntAct/BioGRID) [PMID 32707033]; FOXN1 (IntAct/BioGRID) [PMID 32296183]; GAPVD1 (IntAct/BioGRID) [PMID 26186194, 28514442, 33961781]; GPHN (IntAct/BioGRID) [PMID 26186194, 28514442, 33961781]; HSP90AA1 (IntAct/BioGRID) [PMID 22939624, 32707033]; HSP90AB1 (IntAct/BioGRID) [PMID 22939624, 32707033]; HSPA2 (IntAct/BioGRID) [PMID 26186194, 28514442]; HSPA6 (BioGRID) [PMID 26186194]; HSPA8 (IntAct/BioGRID) [PMID 26186194, 28514442, 33961781]; MCM3 (IntAct/BioGRID) [PMID 32707033].
TSSK1B interacts with MEOX2 (BioGRID) [PMID 32296183]; MKI67 (IntAct/BioGRID) [PMID 28514442]; NUDC (IntAct/BioGRID) [PMID 32707033]; PRKCE (IntAct/BioGRID) [PMID 32707033]; PTGES3 (IntAct/BioGRID) [PMID 32707033]; RAB7A (IntAct/BioGRID) [PMID 32707033]; SFN (IntAct) [PMID 36931259]; SNX24 (IntAct/BioGRID) [PMID 26186194, 28514442, 33961781]; ST13 (IntAct/BioGRID) [PMID 32707033]; STIP1 (IntAct/BioGRID) [PMID 32707033]; STUB1 (IntAct/BioGRID) [PMID 32707033]; SUGT1 (IntAct/BioGRID) [PMID 32707033]; TGFBR1 (BIND/HPRD) [PMID 15761153]; TGFBR2 (BIND/HPRD) [PMID 15761153]; TIMM8A (IntAct/BioGRID) [PMID 32707033]; TPP2 (IntAct/BioGRID) [PMID 32707033]; TSKS (IntAct/BioGRID) [PMID 32296183]; TUFM (BioGRID) [PMID 26186194]; YWHAE (IntAct) [PMID 36931259].